GO term: oxidoreductase activity, acting on the CH-NH2 group of donors, NAD or NADP as acceptor
Species: Sus scrofa
Database: Gene Ontology annotations
Description: Catalysis of an oxidation-reduction (redox) reaction in which a CH-NH2 group acts as a hydrogen or electron donor and reduces NAD+ or NADP.
Identifier: GO:0016639
Parent terms: is a oxidoreductase activity, acting on the CH-NH2 group of donors
Child terms with annotated genes: amino-acid dehydrogenase [NAD(P)+] activity (2)
Aspect: molecular function
Evidence codes: IEA electronic annotation

Genes annotated directly (1):
- GLUD1 (glutamate dehydrogenase 1): enables, IEA

Further genes annotated to more specific terms (1):
ASPDH
